GO term: inositol biosynthetic process
Species: Saccharomyces cerevisiae S288C
Database: Gene Ontology annotations
Description: The chemical reactions and pathways resulting in the formation of inositol, 1,2,3,4,5,6-cyclohexanehexol, a growth factor for animals and microorganisms.
Identifier: GO:0006021
Synonyms: inositol anabolism; inositol biosynthesis; inositol formation; inositol synthesis; vitamin Bh biosynthesis; vitamin Bh biosynthetic process
Parent terms: is a inositol metabolic process; is a polyol biosynthetic process
Aspect: biological process
Evidence codes: IBA biological aspect of ancestor; IDA direct assay; IEA electronic annotation; IMP mutant phenotype; RCA reviewed computational analysis

Genes annotated directly (3):
- INM1 (inositol monophosphate 1-phosphatase INM1): involved in, IEA; RCA
- INO1 (inositol-3-phosphate synthase INO1): involved in, IMP PMID:23902760; IMP PMID:7016881; IDA PMID:8813765; IEA; 2 more
- INM2 (inositol monophosphate 1-phosphatase INM2): involved in, IEA
